iModulon: XylR-SoxM iModulon
Species: Sulfolobus acidocaldarius DSM 639
Database: iModulonDB, dataset modulome
Regulator: XylR
Category: Misc Metabolism
Overlap with the known regulon: precision 21%, recall 37%
Method: independent component analysis of an RNA expression compendium
Expression variance explained: 5.50%

Member genes:
- moaA_1 (SACI_RS01445): PTO1314 family radical SAM protein [Inorganic ion transport and metabolism]
- acsA_1 (SACI_RS01495): acetate--CoA ligase [Lipid transport and metabolism]
- Saci_0308 (SACI_RS01505): biotin attachment protein [Energy production and conversion]
- Saci_0324 (SACI_RS01585): sulfite exporter TauE/SafE family protein [Function unknown]
- Saci_0360 (SACI_RS01760): hypothetical protein
- SACI_RS11800: hypothetical protein
- SACI_RS11555: putative integrase
- abaF_1 (SACI_RS03215): MFS transporter [Carbohydrate transport and metabolism]
- Saci_0873 (SACI_RS11610): YHS domain-containing protein [Function unknown]
- parA (SACI_RS05015): ParA, chromosome-partioning ATPase, AAA family ATPase [Cell cycle control, cell division, chromosome partitioning]
- Saci_1147 (SACI_RS05465): Subtilase family protease, S8 family serine peptidase [Post-translational modification, protein turnover,and chaperones]
- Saci_1148 (SACI_RS05470): hypothetical protein [Function unknown]
- trxB_2 (SACI_RS05570): thioredoxin-disulfide reductase (FAD-dependent) [Energy production and conversion]
- pyrE (SACI_RS07620): orotate phosphoribosyltransferase [Nucleotide transport and metabolism]
- thpS (SACI_RS08185): thermopsin [Function unknown]
- Saci_1754 (SACI_RS08385): hypothetical protein
- Saci_1760 (SACI_RS08415): predicted periplasmic solute-binding protein belonging to an oligopeptide transport system [Amino acid transport and metabolism]
- trxA (SACI_RS08740): thioredoxin, ROS-related [Post-translational modification, protein turnover,and chaperones]
- Saci_1866 (SACI_RS08970): hypothetical protein
- Saci_1933 (SACI_RS09325): hypothetical protein
- satP (SACI_RS09385): hypothetical protein [Function unknown]
- glpA_2 (SACI_RS09825): FAD-dependent oxidoreductase [Energy production and conversion]
- glpK2 (SACI_RS09830): glycerol kinase GlpK [Nucleotide transport and metabolism]
- glpF (SACI_RS09835): aquaporin [Carbohydrate transport and metabolism]
- Saci_2072 (SACI_RS10015): hypothetical protein [Post-translational modification, protein turnover,and chaperones]
- Saci_2093 (SACI_RS10110): hypothetical protein
- mntH_2 (SACI_RS10115): divalent metal cation transporter [Inorganic ion transport and metabolism]
- xylE_2 (SACI_RS10120): MFS transporter [Carbohydrate transport and metabolism]
- xylF (SACI_RS10260): D-xylose / (L-/D-)arabinose substrate-binding protein (pentose ABC transporter) [Carbohydrate transport and metabolism]
- Saci_2175 (SACI_RS10515): hypothetical protein
- Saci_2193 (SACI_RS10600): AbrB/MazE/SpoVT family DNA-binding domain-containing protein [Transcription]
- fadJ_4 (SACI_RS10675): 3-hydroxyacyl-CoA dehydrogenase/enoyl-CoA hydratase family protein [Lipid transport and metabolism]
- fadI (SACI_RS10680): thiolase domain-containing protein [Lipid transport and metabolism]
- Saci_2210 (SACI_RS10685): Zn-ribbon domain-containing OB-fold protein [Function unknown]
- Saci_2230 (SACI_RS10780): Predicted DNA-binding protein containing a Zn-ribbon (OB-fold protein) / heterodisulfide reductase subunit [Function unknown]
- Saci_2231 (SACI_RS10785): Predicted DNA-binding protein containing a Zn-ribbon (OB-fold protein) [Function unknown]
- Saci_2232 (SACI_RS10790): conserved archaeal acetyl-CoA acetyltransferase [Lipid transport and metabolism]
- Saci_2233 (SACI_RS10795): Acetyl-CoA acetyltransferase [Lipid transport and metabolism]
- mmgC_3 (SACI_RS10800): acyl-CoA dehydrogenase [Lipid transport and metabolism]
- acsA_5 (SACI_RS10805): Acyl-CoA synthetase/AMP-(fatty) acid ligase, AMP-binding protein [Lipid transport and metabolism]
- soxI (SACI_RS10920): hypothetical protein
- soxH (SACI_RS10925): cbb3-type cytochrome c oxidase subunit II [Energy production and conversion]
- soxG (SACI_RS10930): cytochrome a-587 [Energy production and conversion]
- soxF (SACI_RS10935): Rieske 2Fe-2S domain-containing protein [Inorganic ion transport and metabolism]
- soxE (SACI_RS10940): sulfocyanin (blue copper) [Energy production and conversion]
- soxM (SACI_RS10945): cbb3-type cytochrome c oxidase subunit I and subunit III [Energy production and conversion]
- Saci_2264 (SACI_RS10950): DUF1404 domain-containing protein [Function unknown]
